Set: epithelial cell physiology variant
Species: Caenorhabditis elegans
Database: WormEnrichr library Phenotype AutoRIF Predicted zscore
Set type: genes predicted for the term from their co-expression with genes already linked to it

Genes (199):
lgc-58, cah-2, ilcr-1, glr-1, pdf-1, shk-1, nlp-17, dop-2, jnk-1, lim-9, tig-2, del-1, mec-7, amt-3, nep-11, F02C12.2, unc-58, mec-3, R02D5.6, C34B4.3, srd-27, rgs-6, frpr-2, pghm-1, sra-12,
lge-1, nlp-50, madd-4, cpna-5, pdfr-1, mec-1, trk-1, irk-1, mec-12, tmem-132, qui-1, snet-1, cal-4, C12D5.4, W05H12.1, ZK721.3, klp-13, lgc-57, kcnl-3, ZC443.4, lron-4, arcp-1, pll-1, ZK54.3, tsp-7,
znf-474, unc-41, unc-2, mec-9, unc-10, nmr-2, sphr-1, twk-43, T10G3.8, T28D6.5, osm-10, nssp-30, ckr-1, nca-2, B0222.1, abts-3, cle-1, flp-19, W02C12.2, Y73F8A.5, ncx-4, acr-2, sto-2, srsy-2, ZC581.9,
ida-1, nrsn-1, R13H7.2, lron-6, flp-27, pde-4, kcnl-1, unc-46, unc-18, xbx-9, tbc-18, glc-3, dgk-5, F10E7.9, rbf-1, lgc-4, nhr-158, frm-8, sbt-1, lgc-36, unc-13, tbc-8, ins-30, acr-12, F25E5.16,
nlp-21, scd-2, tyra-3, unc-80, unc-79, gbb-2, cest-19, pde-1, F09G8.5, sipa-1, gar-1, lgc-56, F54G2.1, gcy-32, apt-9, lgc-38, dmsr-8, nrx-1, mtd-1, ZK1067.4, nmr-1, snn-1, Y119C1B.3, lgc-39, tpan-1,
npr-27, srw-10, tbc-16, cmk-1, mec-18, F20D6.8, gar-2, snt-4, F57C7.4, F43C9.2, flp-1, tag-180, nssp-58, exp-2, rab-3, kin-1, npr-29, F28E10.1, cab-1, oig-5, pgal-1, nssp-52, plc-1, ift-139, clh-2,
degt-1, glr-5, npr-2, unc-17, gpr-158, ser-2, DH11.5, nlp-99, T27A10.2, mps-1, nlp-14, gcy-18, kvs-2, egl-21, mec-17, cho-1, slo-2, zig-2, K09E4.4, F44G4.7, drn-1, npr-16, kvs-1, daf-37, dop-5,
unc-25, cdka-1, twk-17, C06E7.2, unc-104, mfsd-6, rga-6, wdr-54, flp-9, cha-1, T06G6.3, nssp-24, lron-5, prhg-1, ins-3, npr-18, unc-77, npr-3, C02B8.3, lim-4, Y106G6G.2, acy-2, ubc-17, K02F2.5
